# UUGAUUC

Organism: Gallus gallus
Source: miEAA, miRBase Seed family mature

microRNAs (1):
gga-miR-12236-5p
